# TANGO2-related metabolic encephalopathy and arrythmias

Organism: Caenorhabditis elegans
Source: Alliance of Genome Resources disease annotations
Evidence codes: IEA electronic annotation

A syndrome that is characterized by episodic metabolic degeneration affecting skeletal muscle, cardiac muscle, and the nervous system and that has material basis in homozygous or compound heterozygous mutation in the TANGO2 gene on chromosome 22q11.

Associated genes (2):
- hrg-9 (Transport and Golgi organization protein 2 homolog): implicated via orthology, IEA based on TANGO2 (Hsa), Tango2 (Dme)
- hrg-10 (DUF833-domain-containing protein): implicated via orthology, IEA based on TANGO2 (Hsa), Tango2 (Dme)

Identifier: DOID:0081386
Synonyms: MECRCN; METABOLIC CRISES, RECURRENT, WITH RHABDOMYOLYSIS, CARDIAC ARRHYTHMIAS, AND NEURODEGENERATION; METABOLIC CRISES WITH RHABDOMYOLYSIS, CARDIAC ARRHYTHMIAS, AND NEURODEGENERATION; recurrent metabolic encephalomyopathic crises associated with rhabdomyolysis, cardiac arrhythmias, and neurodegeneration; RECURRENT METABOLIC ENCEPHALOMYOPATHIC CRISES-RHABDOMYOLYSIS-CARDIAC ARRHYTHMIA-INTELLECTUAL DISABILITY SYNDROME; Recurrent Metabolic Encephalomyopathic Crises with Rhabdomyolysis, Cardiac Arrhythmias, and Neurodegeneration
Parent terms: is a autosomal recessive disease; is a syndrome; is a neuroaxonal dystrophy; is a Cardiac Arrhythmias; is a Rhabdomyolysis; is a Metabolic Brain Diseases
